Atractaspis micropholis: curated Gene Ontology annotations
Source: UniProt-GOA
Evidence codes: ISS sequence or structural similarity

mitochondrial inner membrane (cellular component, GO:0005743)
- MT-CYB (Cytochrome b): located in, ISS
